response to retinoic acid (GO:0032526)
Danio rerio, FishEnrichr library GO Biological Process 2018

Set type: genes annotated to a Gene Ontology biological process

Genes (16):
- rbp4 (retinol binding protein 4, plasma)
- rarab (retinoic acid receptor, alpha b)
- rarga (retinoic acid receptor gamma a)
- rargb (retinoic acid receptor, gamma b)
- igf2r (insulin like growth factor 2 receptor)
- mespaa (mesoderm posterior aa)
- pparg (peroxisome proliferator-activated receptor gamma)
- ovca2 (OVCA2 serine hydrolase domain containing)
- nr2f5 (nuclear receptor subfamily 2, group F, member 5)
- raraa (retinoic acid receptor, alpha a)
- mespba (mesoderm posterior ba)
- brinp3b (BMP/retinoic acid inducible neural specific 3b)
- brinp3a
- brinp2 (BMP/retinoic acid inducible neural specific 2)
- brinp1 (BMP/retinoic acid inducible neural specific 1)
- casp3a (caspase 3, apoptosis-related cysteine peptidase a)
